IL2R
Caenorhabditis elegans, WormBase anatomy annotations

Inner labial neuron

Identifier: WBbt:0004539
Parent terms: is a IL2 neuron; is a head neuron; part of IL sensillum right; part of anterior ganglion (post)

Genes expressed here (62):
- dyf-3 (Clusterin-associated protein 1 homolog): WBPaper00024960 | enriched, WBPaper00061340; WBPaper00061651
- egl-2 (Potassium voltage-gated channel protein eag): WBPaper00003771 | enriched, WBPaper00061340
- ace-3 (Carboxylic ester hydrolase): WBPaper00049020 | enriched, WBPaper00061340
- srg-5 (Serpentine receptor class gamma-5): WBPaper00053510
- daf-38 (G-protein coupled receptor daf-38): WBPaper00041157
- osm-6 (Intraflagellar transport protein 52 C-terminal domain-containing protein): WBPaper00002980 | enriched, WBPaper00061340
- efn-2 (Ephrin RBD domain-containing protein): WBPaper00044067
- sax-7 (Fibronectin type-III domain-containing protein;Neuroglian): enriched, WBPaper00061340 | uncertain
- top-1 (DNA topoisomerase 1): WBPaper00040927
- cil-7 (CILiary localization): WBPaper00046900 | enriched, WBPaper00061340; WBPaper00061651
- srr-7 (Gustatory receptor): WBPaper00053510
- unc-103 (Cyclic nucleotide-binding domain-containing protein;Potassium voltage-gated channel unc-103): WBPaper00027020
- kpc-1 (Furin-like protease kpc-1): WBPaper00044031
- nas-13 (Zinc metalloproteinase nas-13): WBPaper00035910
- che-2 (WD_REPEATS_REGION domain-containing protein): WBPaper00003761 | enriched, WBPaper00061340
- klp-6 (Kinesin-like protein): WBPaper00025021; WBPaper00060815 | enriched, WBPaper00061340; WBPaper00061651
- exc-7 (RRM domain-containing protein): WBPaper00058767 | enriched, WBPaper00061340
- ttll-11 (Tubulin polyglutamylase ttll-11): WBPaper00053343 | enriched, WBPaper00061340
- daf-19 (RFX-like transcription factor daf-19): WBPaper00037652 | enriched, WBPaper00061340
- osm-3 (Osmotic avoidance abnormal protein 3): WBPaper00002154 | enriched, WBPaper00061340
- dma-1 (LRRCT domain-containing protein): WBPaper00060449
- ncr-1 (NPC intracellular cholesterol transporter 1 homolog 1): WBPaper00024550
- clhm-1 (Calcium homeostasis modulator protein): WBPaper00043972 | enriched, WBPaper00061651
- lgc-38 (Gamma-aminobutyric acid receptor subunit beta): WBPaper00050266
- mapk-15 (Mitogen-activated protein kinase 15): WBPaper00051560 | enriched, WBPaper00061340
- sox-2 (HMG box domain-containing protein;Transcription factor sox-2): WBPaper00047042; WBPaper00048517 | enriched, WBPaper00061340
- daf-1 (Cell surface receptor daf-1): WBPaper00004282
- ace-4 (Carboxylic ester hydrolase): WBPaper00049020
- cha-1 (Choline O-acetyltransferase): WBPaper00044605
- osm-9 (Ion transport domain-containing protein): WBPaper00002930
- dop-3 (Dopamine receptor 3): WBPaper00060815
- dop-6 (G-protein coupled receptors family 1 profile domain-containing protein): WBPaper00050525; WBPaper00060815
- unc-86 (Transcription factor unc-86): WBPaper00001357; WBPaper00060123; WBPaper00060815 | enriched, WBPaper00061340; WBPaper00061651
- unc-39 (Homeobox protein unc-39): WBPaper00060123; WBPaper00060815 | enriched, WBPaper00061340; WBPaper00061651
- daf-25 (Dauer abnormal formation protein 25): WBPaper00037836
- unc-9 (Innexin;Innexin unc-9): WBPaper00034741
- unc-5 (Netrin receptor unc-5): WBPaper00003924
- oig-1 (Immunoglobulin domain-containing protein oig-1): uncertain
- nphp-2 (ANK_REP_REGION domain-containing protein): WBPaper00040842 | enriched, WBPaper00061340
- enpp-1 (Ectonucleotide pyrophosphatase/phosphodiesterase C27A7.1;NUC domain-containing protein): WBPaper00062669
- madd-4 (Protein madd-4): WBPaper00040335
- npr-5 (G-protein coupled receptors family 1 profile domain-containing protein): WBPaper00033064
- npr-10 (G-protein coupled receptors family 1 profile domain-containing protein): WBPaper00061871
- lin-41 (Protein lin-41): WBPaper00061922
- srab-12 (Serpentine Receptor, class AB (class A-like)): WBPaper00024667
- lys-1 (Lysozyme-like protein 1): WBPaper00005382
- cfi-1 (AT-rich interactive domain-containing protein cfi-1): WBPaper00005226 | enriched, WBPaper00061340
- npr-1 (Neuropeptide receptor npr-1): WBPaper00005512
- ccpp-1 (Cytosolic carboxypeptidase 1): WBPaper00040278
- unc-17 (Vesicular acetylcholine transporter unc-17): WBPaper00044605; WBPaper00049020; WBPaper00060815 | enriched, WBPaper00061651
- srh-71 (Serpentine Receptor, class H): WBPaper00053510
- rab-28 (Ras-related protein Rab-28): WBPaper00059362 | enriched, WBPaper00061340
- lag-2 (Protein lag-2): WBPaper00031997
- cho-1 (High-affinity choline transporter 1): WBPaper00044605; WBPaper00049020
- gcy-19 (Guanylate cyclase): WBPaper00027174
- inx-18 (Innexin): WBPaper00034741
- daf-37 (G-protein coupled receptor daf-37): WBPaper00041157
- tcl-2 (T-cell defective protein 2): WBPaper00005832
- pnc-1 (nicotinamidase): WBPaper00045161 | enriched, WBPaper00061340; WBPaper00061651
- odr-2 (Homolog of Odr-2 (Two);Protein quiver;Protein sleepless): WBPaper00004498
- des-2 (Acetylcholine receptor DES-2-like protein;Acetylcholine receptor subunit alpha-type des-2): WBPaper00003338
- tba-6 (Tubulin alpha chain): WBPaper00036195 | enriched, WBPaper00061340; WBPaper00061651

Genes expressed here: WBPaper00060123 (12):
- ceh-100 (Homeobox domain-containing protein)
- ceh-21 (Homeobox protein ceh-21)
- ceh-30 (Homeobox protein ceh-30)
- ceh-38 (Homeobox protein ceh-38;One cut domain family member)
- ceh-39 (Homeobox protein ceh-39)
- ceh-41 (Homeobox domain-containing protein)
- ceh-44 (Homeobox protein cut-like ceh-44)
- ceh-48 (One cut domain family member)
- ceh-58 (Homeobox domain-containing protein)
- ceh-74 (Homeobox domain-containing protein)
- ceh-82 (Homeobox domain-containing protein)
- ceh-88 (Homeobox domain-containing protein)

Genes expressed here: enriched, WBPaper00061340 (222):
acbp-7, acc-4, agr-1, AH9.6, amt-2, aqp-12, arl-13, bbln-1, bbs-1, bbs-2, bbs-4, bbs-5, bbs-9, best-22, bre-1, C02B10.3, C04A11.2, C05E11.3, C05G5.5, C06E7.2, C08F1.8, C09D4.1, C17H12.10, C25E10.5, C29F7.3,
C30A5.10, C30A5.16, C31H2.14, C33A12.3, C36B1.11, C37C3.17, C43H6.6, C44B11.1, C54G6.2, C54H2.4, C56C10.9, C56E6.4, cah-2, cat-6, ccdc-149, ccep-290, cdka-1, ceh-31, ceh-8, cfap-20, cfap-36, che-11, che-13, che-3, chtb-3,
cka-2, clc-6, cle-1, cutl-15, D1081.6, daf-10, dhhc-14, dop-5, dyf-1, dyf-13, dyf-18, dyf-19, dyf-2, dyf-5, dyf-6, dyf-7, dylt-2, egl-18, egl-23, F01E11.3, F11A10.6, F13E9.11, F19G12.11, F19G12.3, F26A1.3,
F30F8.5, F36D4.1, F40F8.12, F41E7.9, F44E2.10, F45E1.1, F47D12.7, F48E3.2, F48E3.9, F48E8.8, F49H12.3, F53G12.4, F55D12.1, F58A6.2, F59B10.2, F59G1.4, fbxa-13, fbxb-69, fkh-8, fmil-1, gasr-8, glr-8, gogo-1, gst-11, H03A11.2,
H12D21.10, H13N06.7, hhat-2, hil-7, his-35, hsd-2, ift-139, ift-74, ifta-1, ifta-2, iglr-3, jbts-14, K07C11.10, K07F5.8, K08F8.7, K11H12.7, kola-3, lagr-1, lfi-1, lgc-20, lgc-47, lhpp-1, M01A8.1, M01D1.12, M03E7.2,
M110.9, marc-3, mec-6, meic-1, mig-39, mks-1, mks-2, mks-3, mks-5, mks-6, mksr-1, mksr-2, ncam-1, nhr-112, nhr-143, nhr-154, nhr-44, nhr-50, nhr-55, nhr-63, nlp-48, nlp-6, nphp-1, nphp-4, npr-16,
npr-43, npr-6, nrx-1, nssp-32, nssp-56, osm-1, osm-12, osm-5, osta-1, paf-1, pdxk-1, pfut-1, poml-1, ptl-1, ptp-8, R01H2.8, R07E5.17, R102.1, R102.2, R12H7.4, ric-19, rig-3, rig-5, rom-2, rop-1,
sad-1, shw-3, spe-49, sym-3, T08G11.3, T10B10.8, T10B5.4, T24A6.7, T28F2.1, talp-3, tank-1, tbb-4, tbc-7, tctn-1, tmem-107, tmem-138, tmem-17, tmem-231, tpan-1, tps-2, ttm-5, ugt-50, unc-53, W02F12.2, W05H12.1,
W06F12.2, W06F12.3, wdr-60, wrk-1, xbx-1, xbx-4, Y102A11A.2, Y102A11A.9, Y17D7B.10, Y38E10A.2, Y50C1A.2, Y50D4B.1, Y54G2A.26, Y57E12AR.1, Y64G10A.7, ZC13.2, ZC132.11, ZK287.1, ZK757.2, ZK813.5, ZK816.1, zmp-5

Genes expressed here: enriched, WBPaper00061340; WBPaper00061651 (56):
T01G6.1, che-12, ddn-3, cepr-104.3, T08G5.1, F02D8.4, cepr-104.1, nssp-65, tbcb-1, sto-5, nssp-73, K12B6.4, C24A3.1, cwp-4, C01G5.25, F09B12.5, nssp-75, tppp-1, arrd-28, F37C4.5, pugs-4, T06D8.2, cah-1, glb-23, K05F1.13,
clec-194, ift-20, C41G7.7, pacl-1, clc-31, C33A12.4, C27A2.8, arl-3, nssp-59, inpp-1, CC8.3, F46C5.2, zchc-1A, E02A10.3, tmem-218, F31F7.2, asic-2, bbs-8, T02G5.3, F15E6.9, W07G1.1, degl-1, nssp-71, ddn-2, F14B6.2,
cdkl-1, nssp-4, pgal-1, egas-4, ift-81, nhr-213

Genes expressed here: enriched, WBPaper00061651 (77):
F42C5.9, T28D9.1, M7.8, nssp-66, npr-37, B0228.7, F30A10.3, aqp-2, glb-10, tbx-2, cab-1, rpl-37.1, zip-2, znf-474, ndua-8, C06B3.6, osta-2, tag-180, melo-1, nlp-47, cpna-4, del-4, pghm-1, C32D5.8, nrsn-1,
ZK652.8, T04A8.18, C49G7.12, gst-5, C08G9.1, glb-20, B0563.7, sbt-1, F33G12.6, nssp-68, rfip-1, C30F2.2, ins-1, C18F10.2, oac-57, nssp-70, F22F4.4, cyn-3, flp-9, egl-21, rpl-35, ins-18, nlp-43, gst-40, glb-9,
nlp-69, ZK1320.13, hsp-25, W01B11.6, T23F2.3, F58E6.11, H14E04.3, flp-11, cysl-1, cah-6, fmi-1, lst-4, hex-2, nssp-57, nssp-8, tag-322, egl-3, srsy-2, tts-2, flp-14, rab-37, C33B4.4, F14D7.12, F19C6.2, cepr-104.2,
F38B7.3, K02F2.5
